Zfp182 (zinc finger protein 182)
Mus musculus, DoRothEA, low-confidence levels D and E

Confidence scale: A (highest, curated) to E (lowest, predicted from motifs or co-expression)

Confidence E, positive mode of regulation (333):
1700030K09Rik 2310057M21Rik 4931414P19Rik 4933427D14Rik Abtb1 Acbd4 Acvr2b Agk Ago4 Alg10 Alkbh6 Anapc4 Angel2 Ankra2 Ankrd49 Ankzf1 Ap4b1 Arf2 Atm Atp6ap1l Atxn3 B020011L13Rik Baz2b Bbs4 Bclaf3
Bivm Brd8 Brd8dc C1qtnf6 C2cd5 Capn3 Caprin2 Catspere1 Ccdc14 Ccdc191 Ccdc39 Ccdc66 Ccnl2 Cdan1 Cdc16 Cdk13 Cdk5rap3 Cep162 Cep295 Cep43 Cep95 Cept1 Cfap44 Clec2d Clec2e
Clec2g Clec2h Clec2i Clk4 Cntrl Coa5 Commd3 Cops7b Cpox Cramp1 Crygs Csad Ctps2 Dcaf8 Ddx17 Dffb Dhx58 Dmtf1 Dmtf1l Dnmt3b Dnmt3c Dph7 Dpy19l4 Dut Dzank1
Echdc2 Edrf1 Efhc1 Eif2d Elmod3 Ercc3 Ercc5 Ermard Ermardl2 Etaa1 Exoc1 Ezh1 Fam111a Fam149b Fam193b Fancl Fbxl4 Fbxo48 Fmr1 Gatad1 Gga2 Gigyf1 Glcci1 Golga1 Gopc
Hars2 Haus3 Helq Hemk2 Hexd Hinfp Hps4 Ift172 Ift20 Ift80 Ikbkb Ing4 Ing5 Ints6l Intu Ip6k2 Kansl3 Klc4 Klhl3 Kmt5b Leap2 Letmd1 Lipt1 Lpxn Lrrc37a
Luc7l Luc7l3 Manba Mbtd1 Med23 Mettl17 Mfsd8 Mitd1 Mknk1 Mks1 Mms19 Mphosph8 Mre11a Msantd2 Msl2 Mss51 Mterf2 Mterf4 Mtfr1l Mtrf1 N4bp2l2 Neil1 Nhlrc2 Nhlrc3 Nit1
Nmrk1 Nol8 Nphp3 Nprl2 Nsun6 Ofd1 Orc4 Osbpl7 Osgepl1 Pabir2 Pan2 Pan3 Parp6 Paxbp1 Pcgf3 Pcmtd1 Pcmtd2 Pcyox1l Phf11a Phf11b Phf11c Phf11d Phykpl Pip4k2b Pjvk
Pms1 Pnisr Poc5 Pogz Polg2 Poli Ppox Ppp1r3e Ppwd1 Proca1 Prox2 Prpf39 Prr14l Prr3 Ptgr3 Pwwp2a R3hdm2 Rabl2 Rbak Rbm26 Rbm39 Rbm48 Rbm4b Rbm5 Rbm6
Rbmx2 Rcor3 Rnasel Rnf170 Rnpc3 Rpain Rsrp1 Rwdd3 S100pbp Sass6 Scai Scrn2 Setd4 Setdb1 Setdb2 Sf3b1 Sh2b1 Skp2 Slc25a14 Slc27a1 Slc35a1 Slc35e2 Slc38a9 Slf2 Smad4
Snrnp48 Snx14 Spata7 Spef2 Spin2d Spin2e Spin2f Spin2g Ssty1 Ssty2 Stard3 Stk36 Stradb Stx16 Supt20 Supt7l Swt1 Sycp2 Taf1c Tasor Taz Tceanc Tdrd3 Tdrd6 Them4
Thoc1 Thyn1 Tia1 Tial1 Tmem260 Tmem42 Tmem91 Tmub2 Tnrc6a Tpcn1 Tra2a Trappc2 Trim65 Trmt10b Tsc1 Ttc13 Ttc17 Ttc21a Tubgcp6 Ube3b Ubn2 Uhrf2 Usp21 Usp40 Usp48
Uspl1 Vamp1 Vsig10 Washc2 Wdr27 Wdr33 Wdr59 Yae1d1 Zbtb1 Zbtb25 Zbtb26 Zbtb37 Zcchc8 Zfp11 Zfp12 Zfp14 Zfp141 Zfp160 Zfp169 Zfp180 Zfp2 Zfp248 Zfp251 Zfp354a Zfp354b
Zfp354c Zfp383 Zfp386 Zfp397 Zfp512 Zfp518a Zfp523 Zfp558 Zfp59 Zfp60 Zfp605 Zfp606 Zfp607a Zfp607b Zfp61 Zfp618 Zfp62 Zfp626 Zfp638 Zfp7 Zfp719 Zfp78 Zfp850 Zfp90 Zfy1
Zfy2 Zkscan1 Zkscan6 Zkscan7 Zmym1 Zmym6 Zscan26 Zswim7
